Organism: Xenopus tropicalis
Source: Gene Ontology annotations
Aspect: biological process
Evidence codes: IBA biological aspect of ancestor

Genes annotated directly (1):
- perm1: involved in, IBA

GO term: response to muscle activity
Any process that results in a change in state or activity of a cell or an organism (in terms of movement, secretion, enzyme production, gene expression, etc.) as a result of a muscle activity stimulus.
Identifier: GO:0014850
Parent terms: is a response to activity
